Organism: Homo sapiens
Source: Harmonizome dataset Sanger Dependency Map Cancer Cell Line Proteomics
Set type: cell line
Association: gene-cell line associations by differential expression of genes across cell lines
Measurement: protein expression by mass spectrometry

Higher abundance (99):
- ACO1 (aconitase 1)
- ACTN1 (actinin alpha 1)
- ALPK3 (alpha kinase 3)
- ANXA3 (annexin A3)
- ARL2 (ARF like GTPase 2)
- B4GALNT1 (beta-1,4-N-acetyl-galactosaminyltransferase 1)
- BCAP29 (B cell receptor associated protein 29)
- BPTF (bromodomain PHD finger transcription factor)
- C11orf16 (chromosome 11 open reading frame 16)
- CD59 (CD59 molecule (CD59 blood group))
- CHD8 (chromodomain helicase DNA binding protein 8)
- CLIC4 (CLIC family member 4)
- CNTN1 (contactin 1)
- COQ3 (coenzyme Q3, methyltransferase)
- COTL1 (coactosin like F-actin binding protein 1)
- CPNE1 (copine 1)
- CRBN (cereblon)
- DAPK3 (death associated protein kinase 3)
- DCTD (dCMP deaminase)
- DDAH1 (dimethylarginine dimethylaminohydrolase 1)
- DEF6 (DEF6 guanine nucleotide exchange factor)
- DTD1 (D-aminoacyl-tRNA deacylase 1)
- EFHD2 (EF-hand domain family member D2)
- EHD3 (EH domain containing 3)
- EHD4 (EH domain containing 4)
- EIF2S2 (eukaryotic translation initiation factor 2 subunit beta)
- ELMO2 (engulfment and cell motility 2)
- EPS8L2 (EPS8 signaling adaptor L2)
- FADS2 (fatty acid desaturase 2)
- FAM50A (family with sequence similarity 50 member A)
- FILIP1L (filamin A interacting protein 1 like)
- FLNA (filamin A)
- GDI1 (GDP dissociation inhibitor 1)
- GPR45 (G protein-coupled receptor 45)
- HRAS (HRas proto-oncogene, GTPase)
- HSD17B11 (hydroxysteroid 17-beta dehydrogenase 11)
- HSPG2 (heparan sulfate proteoglycan 2)
- IQGAP1 (IQ motif containing GTPase activating protein 1)
- ITCH (itchy E3 ubiquitin protein ligase)
- KIDINS220 (kinase D interacting substrate 220)
- L3MBTL3 (L3MBTL histone methyl-lysine binding protein 3)
- LOC101928236 (uncharacterized LOC101928236)
- METTL14 (methyltransferase 14, N6-adenosine-methyltransferase non-catalytic subunit)
- MIR513A1 (microRNA 513a-1)
- MYH11 (myosin heavy chain 11)
- MYH9 (myosin heavy chain 9)
- MYL6 (myosin light chain 6)
- NCKIPSD (NCK interacting protein with SH3 domain)
- NCOA7 (nuclear receptor coactivator 7)
- NEK5 (NIMA related kinase 5)
- NEK7 (NIMA related kinase 7)
- NEO1 (neogenin 1)
- NLRP2 (NLR family pyrin domain containing 2)
- NMT2 (N-myristoyltransferase 2)
- NSFL1C (NSFL1 cofactor)
- OSBPL5 (oxysterol binding protein like 5)
- PDLIM5 (PDZ and LIM domain 5)
- PLCG2 (phospholipase C gamma 2)
- POC1B (POC1 centriolar protein B)
- PPME1 (protein phosphatase methylesterase 1)
- PPP1R12C (protein phosphatase 1 regulatory subunit 12C)
- PPP1R13L (protein phosphatase 1 regulatory subunit 13 like)
- PRPSAP1 (phosphoribosyl pyrophosphate synthetase associated protein 1)
- PTCD1 (pentatricopeptide repeat domain 1)
- PTX3 (pentraxin 3)
- PYGB (glycogen phosphorylase B)
- RAB22A (RAB22A, member RAS oncogene family)
- RAB8B (RAB8B, member RAS oncogene family)
- RIC8A (RIC8 guanine nucleotide exchange factor A)
- RPS3P1 (ribosomal protein S3 pseudogene 1)
- RRAS2 (RAS related 2)
- SCAF8 (SR-related CTD associated factor 8)
- SCO2 (synthesis of cytochrome C oxidase 2)
- SERPINA10 (serpin family A member 10)
- SHMT1 (serine hydroxymethyltransferase 1)
- SHPK (sedoheptulokinase)
- SMAD3 (SMAD family member 3)
- SNRNP27 (small nuclear ribonucleoprotein U4/U6.U5 subunit 27)
- SNX6 (sorting nexin 6)
- STK39 (serine/threonine kinase 39)
- TAGLN (transgelin)
- TGFB1I1 (transforming growth factor beta 1 induced transcript 1)
- TGM2 (transglutaminase 2)
- TLN2 (talin 2)
- TNRC6B (trinucleotide repeat containing adaptor 6B)
- TPD52L2 (TPD52 like 2)
- TRIM4 (tripartite motif containing 4)
- TRIOBP (TRIO and F-actin binding protein)
- TSPYL1 (TSPY like 1)
- TUBAL3 (tubulin alpha like 3)
- TUBB6 (tubulin beta 6 class V)
- UAP1 (UDP-N-acetylglucosamine pyrophosphorylase 1)
- UNC119B (unc-119 lipid binding chaperone B)
- UQCC3 (ubiquinol-cytochrome c reductase complex assembly factor 3)
- WWC1 (WW and C2 domain containing 1)
- YWHAB (tyrosine 3-monooxygenase/tryptophan 5-monooxygenase activation protein beta)
- ZKSCAN2 (zinc finger with KRAB and SCAN domains 2)
- ZNF671 (zinc finger protein 671)
- ZNF740 (zinc finger protein 740)

Lower abundance (98):
- ACOT13 (acyl-CoA thioesterase 13)
- ACOX1 (acyl-CoA oxidase 1)
- AHCYL1 (adenosylhomocysteinase like 1)
- AMOT (angiomotin)
- ATG2A (autophagy related 2A)
- AUP1 (AUP1 lipid droplet regulating VLDL assembly factor)
- CAVIN1 (caveolae associated protein 1)
- CHPF (chondroitin polymerizing factor)
- CNOT10 (CCR4-NOT transcription complex subunit 10)
- CNOT11 (CCR4-NOT transcription complex subunit 11)
- COIL (coilin)
- DDX18 (DEAD-box helicase 18)
- DDX56 (DEAD-box helicase 56)
- DESI1 (desumoylating isopeptidase 1)
- DHRS13 (dehydrogenase/reductase 13)
- EIF1AX (eukaryotic translation initiation factor 1A X-linked)
- EPCAM (epithelial cell adhesion molecule)
- FLI1 (Fli-1 proto-oncogene, ETS transcription factor)
- GATB (glutamyl-tRNA amidotransferase subunit B)
- GOLGA1 (golgin A1)
- GPATCH3 (G-patch domain containing 3)
- GRSF1 (G-rich RNA sequence binding factor 1)
- GTF3C2 (general transcription factor IIIC subunit 2)
- GTPBP10 (GTP binding protein 10)
- HACD3 (3-hydroxyacyl-CoA dehydratase 3)
- HOXB1 (homeobox B1)
- HSPD1 (heat shock protein family D (Hsp60) member 1)
- HSPE1 (heat shock protein family E (Hsp10) member 1)
- HVCN1 (hydrogen voltage gated channel 1)
- INTS12 (integrator complex subunit 12)
- INTS3 (integrator complex subunit 3)
- IPO8 (importin 8)
- IRF2BP1 (interferon regulatory factor 2 binding protein 1)
- ITGA1 (integrin subunit alpha 1)
- KAT7 (lysine acetyltransferase 7)
- KDM3B (lysine demethylase 3B)
- LCOR (ligand dependent nuclear receptor corepressor)
- LDAH (lipid droplet associated hydrolase)
- LRPPRC (leucine rich pentatricopeptide repeat containing)
- LRRC37A5P (leucine rich repeat containing 37 member A5, pseudogene)
- MAFG (MAF bZIP transcription factor G)
- MDH2 (malate dehydrogenase 2)
- MEA1 (male-enhanced antigen 1)
- MED19 (mediator complex subunit 19)
- MED9 (mediator complex subunit 9)
- MRFAP1 (Morf4 family associated protein 1)
- MSRB2 (methionine sulfoxide reductase B2)
- MTCL1 (microtubule crosslinking factor 1)
- MTFP1 (mitochondrial fission process 1)
- NT5C2 (5'-nucleotidase, cytosolic II)
- NT5C3B (5'-nucleotidase, cytosolic IIIB)
- NUP210 (nucleoporin 210)
- PADI2 (peptidyl arginine deiminase 2)
- PARD3 (par-3 family cell polarity regulator)
- PLD2 (phospholipase D2)
- PLPP6 (phospholipid phosphatase 6)
- PNPT1 (polyribonucleotide nucleotidyltransferase 1)
- POLR1D (RNA polymerase I and III subunit D)
- POLRMT (RNA polymerase mitochondrial)
- PPAN (peter pan homolog)
- PPIL1 (peptidylprolyl isomerase like 1)
- QRSL1 (glutaminyl-tRNA amidotransferase subunit QRSL1)
- RAB13 (RAB13, member RAS oncogene family)
- RASAL3 (RAS protein activator like 3)
- RBM45 (RNA binding motif protein 45)
- REPIN1 (replication initiator 1)
- RPL15P19 (RPL15 pseudogene 19)
- RPUSD2 (RNA pseudouridine synthase domain containing 2)
- RRP7A (ribosomal RNA processing 7 homolog A)
- SAFB (scaffold attachment factor B)
- SF3B5 (splicing factor 3b subunit 5)
- SF3B6 (splicing factor 3b subunit 6)
- SLC67A1 (solute carrier family 67 member 1)
- SLIRP (SRA stem-loop interacting RNA binding protein)
- SNRPF (small nuclear ribonucleoprotein polypeptide F)
- SPARC (secreted protein acidic and cysteine rich)
- SPRR1B (small proline rich protein 1B)
- SRSF7 (serine and arginine rich splicing factor 7)
- STX17 (syntaxin 17)
- SYTL4 (synaptotagmin like 4)
- TAGLN3 (transgelin 3)
- TFAP2A (transcription factor AP-2 alpha)
- TFDP1 (transcription factor Dp-1)
- TGFB2 (transforming growth factor beta 2)
- TH (tyrosine hydroxylase)
- THEMIS2 (thymocyte selection associated family member 2)
- THOC5 (THO complex subunit 5)
- THUMPD3 (THUMP domain 3 tRNA guanosine methyltransferase)
- TLK2 (tousled like kinase 2)
- TOMM22 (translocase of outer mitochondrial membrane 22)
- TRIM24 (tripartite motif containing 24)
- TSC22D4 (TSC22 domain family member 4)
- UROS (uroporphyrinogen III synthase)
- WDR33 (WD repeat domain 33)
- WDR81 (WD repeat domain 81)
- XPC (XPC complex subunit, DNA damage recognition and repair factor)
- YME1L1 (YME1 like 1 ATPase)
- ZNF512B (zinc finger protein 512B)

Gene list: T24
Link: https://cellmodelpassports.sanger.ac.uk/passports/SIDM01184
